TG(16:1(9Z)/20:2n6/20:3(5Z,8Z,11Z))
Homo sapiens, Harmonizome dataset HMDB Metabolites of Enzymes

Link: http://www.hmdb.ca/metabolites/HMDB48791
Set type: metabolite
Association: protein-metabolite associations by manual literature curation
Measurement: association by literature curation

Genes (34):
- APOA4 (apolipoprotein A4)
- APOA5 (apolipoprotein A5)
- CETP (cholesteryl ester transfer protein)
- MTTP (microsomal triglyceride transfer protein)
- APOE (apolipoprotein E)
- CEL (carboxyl ester lipase)
- PNPLA4 (patatin like domain 4, phospholipase and triacylglycerol lipase)
- MGLL (monoglyceride lipase)
- CPT1B (carnitine palmitoyltransferase 1B)
- APOC3 (apolipoprotein C3)
- SLC27A1 (solute carrier family 27 member 1)
- CPT1A (carnitine palmitoyltransferase 1A)
- CPT2 (carnitine palmitoyltransferase 2)
- LIPA (lipase A, lysosomal acid type)
- PNLIPRP2 (pancreatic lipase related protein 2 (gene/pseudogene))
- APOB (apolipoprotein B)
- PLB1 (phospholipase B1)
- MOGAT2 (monoacylglycerol O-acyltransferase 2)
- LPL (lipoprotein lipase)
- LIPE (lipase E, hormone sensitive type)
- DGAT2 (diacylglycerol O-acyltransferase 2)
- CD36 (CD36 molecule (CD36 blood group))
- MOGAT1 (monoacylglycerol O-acyltransferase 1)
- APOA1 (apolipoprotein A1)
- CES1 (carboxylesterase 1)
- P4HB (prolyl 4-hydroxylase subunit beta)
- LIPC (lipase C, hepatic type)
- PNLIPRP1 (pancreatic lipase related protein 1)
- PNPLA3 (patatin like domain 3, 1-acylglycerol-3-phosphate O-acyltransferase)
- PNLIP (pancreatic lipase)
- MOGAT3 (monoacylglycerol O-acyltransferase 3)
- LIPF (lipase F, gastric type)
- DGAT1 (diacylglycerol O-acyltransferase 1)
- LIPG (lipase G, endothelial type)
